Organism: Homo sapiens
Source: miEAA, GO Annotations indirect mature

microRNAs (722):
hsa-let-7a-5p, hsa-let-7b-5p, hsa-let-7c-5p, hsa-let-7d-5p, hsa-let-7e-5p, hsa-let-7f-5p, hsa-let-7g-5p, hsa-let-7i-5p, hsa-miR-1-3p, hsa-miR-103a-3p, hsa-miR-106a-5p, hsa-miR-106b-5p, hsa-miR-107, hsa-miR-10b-3p, hsa-miR-1183, hsa-miR-1197, hsa-miR-1200, hsa-miR-122-5p, hsa-miR-1225-3p, hsa-miR-1226-5p, hsa-miR-1228-3p, hsa-miR-1229-3p, hsa-miR-1237-5p, hsa-miR-1238-3p, hsa-miR-124-3p,
hsa-miR-1247-3p, hsa-miR-1250-5p, hsa-miR-125a-3p, hsa-miR-125b-2-3p, hsa-miR-125b-5p, hsa-miR-1261, hsa-miR-1262, hsa-miR-1266-3p, hsa-miR-1266-5p, hsa-miR-1268a, hsa-miR-1268b, hsa-miR-127-5p, hsa-miR-1271-5p, hsa-miR-1273h-5p, hsa-miR-1277-5p, hsa-miR-128-3p, hsa-miR-1281, hsa-miR-1285-3p, hsa-miR-1286, hsa-miR-129-5p, hsa-miR-1291, hsa-miR-1293, hsa-miR-1294, hsa-miR-1295a, hsa-miR-1296-5p,
hsa-miR-1302, hsa-miR-1303, hsa-miR-1304-3p, hsa-miR-1304-5p, hsa-miR-1305, hsa-miR-1307-3p, hsa-miR-130b-3p, hsa-miR-130b-5p, hsa-miR-132-3p, hsa-miR-1321, hsa-miR-134-5p, hsa-miR-138-2-3p, hsa-miR-140-3p, hsa-miR-142-3p, hsa-miR-143-3p, hsa-miR-146a-3p, hsa-miR-146a-5p, hsa-miR-147a, hsa-miR-148b-3p, hsa-miR-149-3p, hsa-miR-149-5p, hsa-miR-150-5p, hsa-miR-1538, hsa-miR-155-3p, hsa-miR-155-5p,
hsa-miR-15a-3p, hsa-miR-15a-5p, hsa-miR-15b-5p, hsa-miR-16-5p, hsa-miR-17-5p, hsa-miR-181a-2-3p, hsa-miR-182-5p, hsa-miR-1825, hsa-miR-1827, hsa-miR-183-3p, hsa-miR-183-5p, hsa-miR-185-5p, hsa-miR-186-3p, hsa-miR-186-5p, hsa-miR-18a-3p, hsa-miR-18a-5p, hsa-miR-18b-5p, hsa-miR-1909-3p, hsa-miR-190a-3p, hsa-miR-1910-3p, hsa-miR-1910-5p, hsa-miR-1911-3p, hsa-miR-1914-3p, hsa-miR-1914-5p, hsa-miR-1915-3p,
hsa-miR-192-5p, hsa-miR-193b-3p, hsa-miR-193b-5p, hsa-miR-194-5p, hsa-miR-195-5p, hsa-miR-196a-5p, hsa-miR-197-3p, hsa-miR-1972, hsa-miR-1976, hsa-miR-199a-3p, hsa-miR-199a-5p, hsa-miR-199b-5p, hsa-miR-19a-5p, hsa-miR-19b-1-5p, hsa-miR-19b-2-5p, hsa-miR-203a-3p, hsa-miR-203b-3p, hsa-miR-204-3p, hsa-miR-2052, hsa-miR-208a-5p, hsa-miR-208b-5p, hsa-miR-20a-5p, hsa-miR-20b-5p, hsa-miR-21-5p, hsa-miR-2110,
hsa-miR-2113, hsa-miR-2114-5p, hsa-miR-2116-3p, hsa-miR-214-3p, hsa-miR-214-5p, hsa-miR-215-5p, hsa-miR-216a-3p, hsa-miR-216b-3p, hsa-miR-218-5p, hsa-miR-22-3p, hsa-miR-221-5p, hsa-miR-222-3p, hsa-miR-223-3p, hsa-miR-223-5p, hsa-miR-224-3p, hsa-miR-2276-3p, hsa-miR-23b-3p, hsa-miR-24-3p, hsa-miR-2467-3p, hsa-miR-25-3p, hsa-miR-25-5p, hsa-miR-26a-5p, hsa-miR-26b-5p, hsa-miR-28-5p, hsa-miR-2909,
hsa-miR-296-3p, hsa-miR-297, hsa-miR-298, hsa-miR-29a-3p, hsa-miR-29b-3p, hsa-miR-29c-3p, hsa-miR-302f, hsa-miR-3064-5p, hsa-miR-30a-5p, hsa-miR-30b-3p, hsa-miR-30d-5p, hsa-miR-31-5p, hsa-miR-3121-5p, hsa-miR-3122, hsa-miR-3124-3p, hsa-miR-3135a, hsa-miR-3135b, hsa-miR-3139, hsa-miR-3140-3p, hsa-miR-3148, hsa-miR-3149, hsa-miR-3150b-3p, hsa-miR-3151-3p, hsa-miR-3151-5p, hsa-miR-3152-3p,
hsa-miR-3160-3p, hsa-miR-3160-5p, hsa-miR-3161, hsa-miR-3170, hsa-miR-3173-3p, hsa-miR-3174, hsa-miR-3178, hsa-miR-3179, hsa-miR-3180, hsa-miR-3180-3p, hsa-miR-3184-3p, hsa-miR-3184-5p, hsa-miR-3187-5p, hsa-miR-3190-3p, hsa-miR-3192-5p, hsa-miR-3196, hsa-miR-3197, hsa-miR-3199, hsa-miR-3201, hsa-miR-3202, hsa-miR-320a-3p, hsa-miR-320b, hsa-miR-320c, hsa-miR-320d, hsa-miR-320e,
hsa-miR-323a-5p, hsa-miR-324-3p, hsa-miR-324-5p, hsa-miR-326, hsa-miR-328-5p, hsa-miR-329-3p, hsa-miR-330-5p, hsa-miR-331-3p, hsa-miR-335-3p, hsa-miR-335-5p, hsa-miR-338-5p, hsa-miR-33a-3p, hsa-miR-33b-3p, hsa-miR-340-3p, hsa-miR-340-5p, hsa-miR-34a-5p, hsa-miR-34b-3p, hsa-miR-34b-5p, hsa-miR-34c-3p, hsa-miR-34c-5p, hsa-miR-3529-3p, hsa-miR-3606-3p, hsa-miR-3609, hsa-miR-3612, hsa-miR-3613-3p,
hsa-miR-3617-5p, hsa-miR-3619-5p, hsa-miR-362-3p, hsa-miR-3622a-3p, hsa-miR-3622a-5p, hsa-miR-3622b-3p, hsa-miR-3622b-5p, hsa-miR-363-5p, hsa-miR-3646, hsa-miR-3650, hsa-miR-3652, hsa-miR-3659, hsa-miR-365a-5p, hsa-miR-365b-5p, hsa-miR-3662, hsa-miR-3663-5p, hsa-miR-3664-3p, hsa-miR-3665, hsa-miR-367-5p, hsa-miR-3678-3p, hsa-miR-3681-3p, hsa-miR-3685, hsa-miR-3688-3p, hsa-miR-3689a-3p, hsa-miR-3689b-3p,
hsa-miR-3689c, hsa-miR-3689d, hsa-miR-3692-3p, hsa-miR-371a-3p, hsa-miR-371b-3p, hsa-miR-375-3p, hsa-miR-377-5p, hsa-miR-378a-5p, hsa-miR-383-3p, hsa-miR-384, hsa-miR-3907, hsa-miR-3910, hsa-miR-3911, hsa-miR-3913-5p, hsa-miR-3914, hsa-miR-3919, hsa-miR-3924, hsa-miR-3926, hsa-miR-3929, hsa-miR-3934-5p, hsa-miR-3960, hsa-miR-3973, hsa-miR-3976, hsa-miR-3978, hsa-miR-409-3p,
hsa-miR-410-3p, hsa-miR-421, hsa-miR-423-5p, hsa-miR-424-5p, hsa-miR-4254, hsa-miR-4257, hsa-miR-4267, hsa-miR-4268, hsa-miR-4269, hsa-miR-4270, hsa-miR-4271, hsa-miR-4277, hsa-miR-4279, hsa-miR-4282, hsa-miR-4284, hsa-miR-4292, hsa-miR-4294, hsa-miR-4298, hsa-miR-4302, hsa-miR-4307, hsa-miR-4308, hsa-miR-4314, hsa-miR-4316, hsa-miR-4323, hsa-miR-4324,
hsa-miR-4326, hsa-miR-4423-3p, hsa-miR-4426, hsa-miR-4429, hsa-miR-4430, hsa-miR-4433a-3p, hsa-miR-4433b-3p, hsa-miR-4434, hsa-miR-4436a, hsa-miR-4436b-5p, hsa-miR-4438, hsa-miR-4441, hsa-miR-4443, hsa-miR-4446-5p, hsa-miR-4447, hsa-miR-4448, hsa-miR-4452, hsa-miR-4455, hsa-miR-4457, hsa-miR-4458, hsa-miR-4463, hsa-miR-4467, hsa-miR-4468, hsa-miR-4472, hsa-miR-4475,
hsa-miR-4477a, hsa-miR-4478, hsa-miR-4480, hsa-miR-4483, hsa-miR-4485-5p, hsa-miR-4487, hsa-miR-4488, hsa-miR-4493, hsa-miR-4494, hsa-miR-4500, hsa-miR-4505, hsa-miR-4506, hsa-miR-4510, hsa-miR-4514, hsa-miR-4516, hsa-miR-4517, hsa-miR-4518, hsa-miR-4521, hsa-miR-4528, hsa-miR-4531, hsa-miR-4537, hsa-miR-454-3p, hsa-miR-455-3p, hsa-miR-4635, hsa-miR-4638-5p,
hsa-miR-4639-5p, hsa-miR-4645-5p, hsa-miR-4646-5p, hsa-miR-4647, hsa-miR-4649-3p, hsa-miR-4650-5p, hsa-miR-4651, hsa-miR-4658, hsa-miR-4661-5p, hsa-miR-4662b, hsa-miR-4668-3p, hsa-miR-4670-3p, hsa-miR-4673, hsa-miR-4680-5p, hsa-miR-4683, hsa-miR-4688, hsa-miR-4691-5p, hsa-miR-4692, hsa-miR-4693-3p, hsa-miR-4695-5p, hsa-miR-4697-3p, hsa-miR-4697-5p, hsa-miR-4698, hsa-miR-4699-3p, hsa-miR-4700-3p,
hsa-miR-4705, hsa-miR-4708-5p, hsa-miR-4709-3p, hsa-miR-4710, hsa-miR-4713-5p, hsa-miR-4716-5p, hsa-miR-4719, hsa-miR-4720-5p, hsa-miR-4722-3p, hsa-miR-4722-5p, hsa-miR-4725-3p, hsa-miR-4726-3p, hsa-miR-4728-5p, hsa-miR-4735-3p, hsa-miR-4735-5p, hsa-miR-4739, hsa-miR-4745-3p, hsa-miR-4746-3p, hsa-miR-4747-3p, hsa-miR-4747-5p, hsa-miR-4756-5p, hsa-miR-4761-5p, hsa-miR-4766-5p, hsa-miR-4768-3p, hsa-miR-4770,
hsa-miR-4775, hsa-miR-4779, hsa-miR-4781-3p, hsa-miR-4784, hsa-miR-4790-3p, hsa-miR-4791, hsa-miR-4794, hsa-miR-4796-3p, hsa-miR-4799-3p, hsa-miR-484, hsa-miR-485-5p, hsa-miR-488-3p, hsa-miR-490-3p, hsa-miR-491-5p, hsa-miR-494-3p, hsa-miR-497-5p, hsa-miR-498-5p, hsa-miR-5000-3p, hsa-miR-5000-5p, hsa-miR-5004-3p, hsa-miR-5008-3p, hsa-miR-5008-5p, hsa-miR-500a-5p, hsa-miR-501-3p, hsa-miR-501-5p,
hsa-miR-5010-3p, hsa-miR-5011-5p, hsa-miR-502-3p, hsa-miR-502-5p, hsa-miR-503-5p, hsa-miR-504-5p, hsa-miR-507, hsa-miR-5089-5p, hsa-miR-510-5p, hsa-miR-511-3p, hsa-miR-511-5p, hsa-miR-512-3p, hsa-miR-512-5p, hsa-miR-513a-3p, hsa-miR-513b-5p, hsa-miR-513c-3p, hsa-miR-514a-5p, hsa-miR-515-3p, hsa-miR-515-5p, hsa-miR-5189-5p, hsa-miR-518a-5p, hsa-miR-5192, hsa-miR-5193, hsa-miR-5194, hsa-miR-5196-5p,
hsa-miR-519d-3p, hsa-miR-519d-5p, hsa-miR-519e-3p, hsa-miR-519e-5p, hsa-miR-520g-3p, hsa-miR-520h, hsa-miR-522-3p, hsa-miR-526b-3p, hsa-miR-527, hsa-miR-532-3p, hsa-miR-541-3p, hsa-miR-544b, hsa-miR-548aa, hsa-miR-548ac, hsa-miR-548ae-3p, hsa-miR-548ah-3p, hsa-miR-548ah-5p, hsa-miR-548aj-3p, hsa-miR-548am-3p, hsa-miR-548ap-3p, hsa-miR-548aq-3p, hsa-miR-548as-3p, hsa-miR-548at-5p, hsa-miR-548az-5p, hsa-miR-548bb-3p,
hsa-miR-548d-3p, hsa-miR-548h-3p, hsa-miR-548j-3p, hsa-miR-548n, hsa-miR-548t-3p, hsa-miR-548t-5p, hsa-miR-548x-3p, hsa-miR-548z, hsa-miR-552-3p, hsa-miR-552-5p, hsa-miR-556-5p, hsa-miR-557, hsa-miR-5571-5p, hsa-miR-5579-5p, hsa-miR-558, hsa-miR-5582-5p, hsa-miR-5586-5p, hsa-miR-5588-3p, hsa-miR-5588-5p, hsa-miR-559, hsa-miR-561-3p, hsa-miR-567, hsa-miR-5680, hsa-miR-5682, hsa-miR-5689,
hsa-miR-5690, hsa-miR-5693, hsa-miR-5695, hsa-miR-5696, hsa-miR-5697, hsa-miR-5699-5p, hsa-miR-5703, hsa-miR-574-5p, hsa-miR-5787, hsa-miR-579-3p, hsa-miR-584-3p, hsa-miR-590-3p, hsa-miR-593-5p, hsa-miR-598-5p, hsa-miR-599, hsa-miR-603, hsa-miR-604, hsa-miR-605-3p, hsa-miR-607, hsa-miR-6077, hsa-miR-608, hsa-miR-6080, hsa-miR-6086, hsa-miR-6088, hsa-miR-6089,
hsa-miR-612, hsa-miR-6124, hsa-miR-6126, hsa-miR-6127, hsa-miR-6129, hsa-miR-6130, hsa-miR-6132, hsa-miR-6133, hsa-miR-6134, hsa-miR-615-3p, hsa-miR-6165, hsa-miR-619-5p, hsa-miR-627-3p, hsa-miR-629-5p, hsa-miR-633, hsa-miR-640, hsa-miR-641, hsa-miR-644a, hsa-miR-647, hsa-miR-649, hsa-miR-6499-3p, hsa-miR-6499-5p, hsa-miR-650, hsa-miR-6504-3p, hsa-miR-6504-5p,
hsa-miR-6505-5p, hsa-miR-6506-5p, hsa-miR-6509-3p, hsa-miR-6511a-5p, hsa-miR-6511b-5p, hsa-miR-6512-5p, hsa-miR-6514-3p, hsa-miR-6516-5p, hsa-miR-654-5p, hsa-miR-656-5p, hsa-miR-658, hsa-miR-660-3p, hsa-miR-661, hsa-miR-664a-5p, hsa-miR-664b-3p, hsa-miR-665, hsa-miR-670-3p, hsa-miR-6715b-5p, hsa-miR-6722-3p, hsa-miR-6727-3p, hsa-miR-6730-3p, hsa-miR-6732-3p, hsa-miR-6733-3p, hsa-miR-6734-5p, hsa-miR-6737-3p,
hsa-miR-6738-5p, hsa-miR-6741-3p, hsa-miR-6741-5p, hsa-miR-6742-5p, hsa-miR-6743-5p, hsa-miR-6745, hsa-miR-6746-5p, hsa-miR-6747-3p, hsa-miR-6749-3p, hsa-miR-6752-5p, hsa-miR-6753-5p, hsa-miR-6754-5p, hsa-miR-6758-5p, hsa-miR-6759-3p, hsa-miR-6761-5p, hsa-miR-6762-3p, hsa-miR-6764-5p, hsa-miR-6765-5p, hsa-miR-6768-5p, hsa-miR-6769a-3p, hsa-miR-6771-3p, hsa-miR-6771-5p, hsa-miR-6772-3p, hsa-miR-6778-3p, hsa-miR-6779-5p,
hsa-miR-6780a-5p, hsa-miR-6780b-5p, hsa-miR-6782-5p, hsa-miR-6785-5p, hsa-miR-6786-5p, hsa-miR-6789-3p, hsa-miR-6790-3p, hsa-miR-6790-5p, hsa-miR-6791-5p, hsa-miR-6792-3p, hsa-miR-6795-5p, hsa-miR-6796-5p, hsa-miR-6799-5p, hsa-miR-6802-5p, hsa-miR-6804-5p, hsa-miR-6805-5p, hsa-miR-6807-5p, hsa-miR-6808-5p, hsa-miR-6811-3p, hsa-miR-6811-5p, hsa-miR-6814-5p, hsa-miR-6815-5p, hsa-miR-6816-5p, hsa-miR-6818-5p, hsa-miR-6821-3p,
hsa-miR-6822-3p, hsa-miR-6825-5p, hsa-miR-6827-3p, hsa-miR-6828-5p, hsa-miR-6830-3p, hsa-miR-6832-5p, hsa-miR-6834-5p, hsa-miR-6835-3p, hsa-miR-6836-5p, hsa-miR-6838-5p, hsa-miR-6839-3p, hsa-miR-6840-3p, hsa-miR-6842-3p, hsa-miR-6842-5p, hsa-miR-6843-3p, hsa-miR-6847-3p, hsa-miR-6847-5p, hsa-miR-6848-3p, hsa-miR-6851-5p, hsa-miR-6853-3p, hsa-miR-6853-5p, hsa-miR-6854-5p, hsa-miR-6855-5p, hsa-miR-6856-5p, hsa-miR-6860,
hsa-miR-6865-5p, hsa-miR-6867-5p, hsa-miR-6868-5p, hsa-miR-6869-5p, hsa-miR-6870-3p, hsa-miR-6871-3p, hsa-miR-6873-5p, hsa-miR-6880-5p, hsa-miR-6882-3p, hsa-miR-6883-5p, hsa-miR-6884-5p, hsa-miR-6885-5p, hsa-miR-6887-5p, hsa-miR-6888-5p, hsa-miR-6890-3p, hsa-miR-6890-5p, hsa-miR-6891-5p, hsa-miR-6892-5p, hsa-miR-6893-5p, hsa-miR-7-5p, hsa-miR-708-5p, hsa-miR-7106-5p, hsa-miR-7109-5p, hsa-miR-7110-5p, hsa-miR-7150,
hsa-miR-7151-3p, hsa-miR-7157-3p, hsa-miR-7158-3p, hsa-miR-7160-5p, hsa-miR-759, hsa-miR-760, hsa-miR-761, hsa-miR-764, hsa-miR-765, hsa-miR-766-5p, hsa-miR-767-5p, hsa-miR-769-3p, hsa-miR-769-5p, hsa-miR-7706, hsa-miR-7847-3p, hsa-miR-7851-3p, hsa-miR-7854-3p, hsa-miR-7855-5p, hsa-miR-7977, hsa-miR-8052, hsa-miR-8055, hsa-miR-8057, hsa-miR-8063, hsa-miR-8065, hsa-miR-8068,
hsa-miR-8072, hsa-miR-8073, hsa-miR-8076, hsa-miR-8088, hsa-miR-8485, hsa-miR-873-5p, hsa-miR-874-5p, hsa-miR-875-3p, hsa-miR-877-3p, hsa-miR-885-5p, hsa-miR-888-3p, hsa-miR-9-3p, hsa-miR-9-5p, hsa-miR-92a-1-5p, hsa-miR-92a-3p, hsa-miR-93-3p, hsa-miR-93-5p, hsa-miR-936, hsa-miR-940, hsa-miR-96-5p, hsa-miR-98-5p, hsa-miR-99a-5p

microRNA set: sarcolemma (GO:0042383)
